gallbladder neoplasm
Homo sapiens, Enrichr library DisGeNET

Set type: genes associated with a disease
Resource: https://www.disgenet.org

Genes (44):
- ABCB4 (ATP binding cassette subfamily B member 4)
- APOB (apolipoprotein B)
- AXL (AXL receptor tyrosine kinase)
- BCL2 (BCL2 apoptosis regulator)
- CCAT1 (colon cancer associated transcript 1)
- CCKAR (cholecystokinin A receptor)
- CCN2 (cellular communication network factor 2)
- CDH1 (cadherin 1)
- CDH13 (cadherin 13)
- CDKN2A (cyclin dependent kinase inhibitor 2A)
- CNTN4 (contactin 4)
- CTNNB1 (catenin beta 1)
- CYP1A1 (cytochrome P450 family 1 subfamily A member 1)
- CYP7A1 (cytochrome P450 family 7 subfamily A member 1)
- DCC (DCC netrin 1 receptor)
- EGF (epidermal growth factor)
- EGFR (epidermal growth factor receptor)
- ERBB2 (erb-b2 receptor tyrosine kinase 2)
- ERBB3 (erb-b2 receptor tyrosine kinase 3)
- ERBB4 (erb-b2 receptor tyrosine kinase 4)
- ESR2 (estrogen receptor 2)
- GALNT3 (polypeptide N-acetylgalactosaminyltransferase 3)
- GSTM1 (glutathione S-transferase mu 1)
- GSTM3 (glutathione S-transferase mu 3)
- GSTP1 (glutathione S-transferase pi 1)
- GSTT1 (glutathione S-transferase theta 1)
- IL1B (interleukin 1 beta)
- IL1RN (interleukin 1 receptor antagonist)
- KEAP1 (kelch like ECH associated protein 1)
- KRAS (KRas proto-oncogene, GTPase)
- MGMT (O-6-methylguanine-DNA methyltransferase)
- MYC (MYC proto-oncogene, bHLH transcription factor)
- NAT2 (N-acetyltransferase 2)
- NFE2L2 (NFE2 like bZIP transcription factor 2)
- NPTN-IT1 (NPTN intronic transcript 1)
- OGG1 (8-oxoguanine DNA glycosylase)
- TGFB1 (transforming growth factor beta 1)
- TNF (tumor necrosis factor)
- TOP2A (DNA topoisomerase II alpha)
- TP53 (tumor protein p53)
- UCHL1 (ubiquitin C-terminal hydrolase L1)
- VEGFC (vascular endothelial growth factor C)
- YAP1 (Yes1 associated transcriptional regulator)
- ZEB1 (zinc finger E-box binding homeobox 1)
